Organism: Homo sapiens
Source: DoRothEA
Confidence scale: A (highest, curated) to E (lowest, predicted from motifs or co-expression)

Confidence A, positive mode of regulation (17):
ABCB1, AXIN2, CDH17, CFTR, DSC2, GUCY2C, KLF4, LCT, MEP1A, MUC2, REG4, SI, SLC15A1, SLC9A2, SLC9A3, UGT1A10, UGT1A8

Transcription factor: CDX2 (caudal type homeobox 2)
